# PMC3103151__F1

Organism: Homo sapiens
Source: Harmonizome dataset PFOCR Pathway Figure Associations 2024
Set type: pathway
Association: protein-pathway associations extracted from figures in published literature
Measurement: association by literature curation

Intracellular pathway of folate metabolism with highlighted critical pathways of methotrexate (MTX) entry, effect and efflux (Pathway Figure Optical Character Recognition, )

Genes (12):
- FPGS (folylpolyglutamate synthase)
- GGH (gamma-glutamyl hydrolase)
- ADA (adenosine deaminase)
- ABCC2 (ATP binding cassette subfamily C member 2)
- MTHFR (methylenetetrahydrofolate reductase)
- CBS (cystathionine beta-synthase)
- ATIC (5-aminoimidazole-4-carboxamide ribonucleotide formyltransferase/IMP cyclohydrolase)
- ABCB1 (ATP binding cassette subfamily B member 1)
- ABCC4 (ATP binding cassette subfamily C member 4 (PEL blood group))
- GART (phosphoribosylglycinamide formyltransferase, phosphoribosylglycinamide synthetase, phosphoribosylaminoimidazole synthetase)
- ABCC3 (ATP binding cassette subfamily C member 3)
- RFC1 (replication factor C subunit 1)

Study: PMC3103151
Link: https://pfocr.wikipathways.org/figures/PMC3103151__F1.html
